Organism: Mus musculus
Source: Enrichr library COVID-19 Related Gene Sets 2021
Set type: gene sets from coronavirus studies: infection signatures, host interactors and screen hits
Resource: https://maayanlab.cloud/covid19/

Genes (213):
Abracl Akap12 Aldh1a1 Aldh6a1 Arl1 Atp1b1 Bmpr2 Bnip3 Btf3 Calcrl Capza2 Cat Cav1 Cav2 Cdo1 Ces1g Cetn2 Cetn3 Cfdp1 Chchd2 Cnbp Cox7a2l Coxfa4 Crip1 Csde1
Cyb5a CYP2F1 Dbp Dcn Ddr2 Ddx3x Dpep1 Dpt Dram1 Dynlrb2 Dynlt3 Eef1a1 Eef1b2 Efemp1 Eid1 Eif3e Eif3i Eif4a2 Emc2 Enpep Epc2 Ets1 F2r Fabp4 Fau
Fbxo16 Fmo1 Fmo2 G0s2 Gdpd3 Gimap8 Glul Gng10 Gng11 Golga7 Gsn Gsta3 Gtf2b Hipk3 Hp Hpgd Hsd11b1 Inmt Itpripl2 Ivns1abp Jund Kcna7 Klf9 Lrat Lrrc58
Luc7l3 Lyve1 Lyz1 Mamdc2 Matr3 Mb Mgst1 Mrpl20 Msantd4 Myh1 Myh10 Mylpf Naca Nae1 Nap1l1 Ndufa1 Ndufa6 Ndufv2 Nop10 Npm1 Nr1d2 Nrp1 Ogn Pabpn1 Paics
Paip2 Pcnp Pcolce2 Pdcl3 Pde5a Pf4 Phldb2 Pls3 Polr2k Pon1 Ppia Ppp1cb Prdx1 Prex2 Pkd2 Psma3 Ptprb Rbm3 Rbm7 Rhoq Rnase4 Rpl10 Rpl10a Rpl11 Rpl13a
Rpl15 Rpl19 Rpl21 Rpl22 Rpl23 Rpl24 Rpl26 Rpl27 Rpl27a Rpl3 Rpl36al Rpl38 Rpl4 Rpl5 Rpl7 Rpl7a Rpl8 Rpl9 Rps10 Rps12 Rps14 Rps15 Rps15a Rps17 Rps18
Rps19 Rps21 Rps23 Rps24 Rps25 Rps26 Rps27a Rps3 RPS4Y1 Rps5 Rps7 Rps8 Rps9 Sat1 Cd36 Scgb1a1 Scgb3a1 Scgb3a2 Scn7a Selenbp1 Serpinb6a Serpine2 Sftpa1 Sftpd Sh3bgrl
Slc25a4 Slc2a4 Slc34a2 Smim15 Snrnp48 Sp3 Sptssa Srp14 Srsf3 Sub1 Sumo2 Tagln Tbca Tcp11 Tek Tjp1 Tm9sf2 Tmem204 Tmt1a Tnnc2 Tnni2 Tprg1l Tpt1 Trappc2 Tsc22d3
Ttn Tvp23b Uqcrc2 UQCRHL Vbp1 Vdac2 Vps26a Vps35 Vti1b Wdr45b Ywhaq Zfp91 ZNF780A

Gene set: SARS Perturbation; 224 Down Genes from GEN3VA Mouse Lung; Accession: GSE19137 Platform: GPL1261 Entry 4
Study: GSE19137
